Organism: Mus musculus
Source: RegNetwork

Targets (25):
Crebbp, Wnt3a, Slc45a2, Tbx2, Sox9, Mapk1, Dkk1, Smarca4, Tyr, Ubc, Psmd14, Mapk3, Pias3, Pax6, Tyrp1, Dct, Hdac7, Clcn7, Edn3, Rab27a, Pax3, Sox10, Ednrb, Creb1, Pou5f1

Regulator: Mitf (melanogenesis associated transcription factor)
